Organism: Mus musculus
Source: Rat Genome Database disease ontology annotations
Evidence codes: IAGP association of genotype and phenotype; ISO sequence orthology

Genes annotated directly (2):
- Atp2b2 (ATPase, Ca++ transporting, plasma membrane 2): ISO from ClinVar PMID:25741868
- Serac1 (serine active site containing 1): IAGP from MouseDO; ISO from OMIM; ISO from ClinVar PMID:16199547

Disease: 3-methylglutaconic aciduria with deafness, encephalopathy, and Leigh-like syndrome
A 3-methylglutaconic aciduria that has material basis in homozygous or compound heterozygous mutation in the SERAC1 gene on chromosome 6q25.3.
Identifier: DOID:0110001
Synonyms: 3-methylglutaconic aciduria type 6; 3-methylglutaconic aciduria type VI; MEGDEL; MEGDEL syndrome; MGCA6; SERAC1-RELATED DISORDER
Parent terms: is a autosomal recessive disease; is a 3-methylglutaconic aciduria; is a syndrome; is a Leigh disease; is a Deafness
